# Adrenocortical carcinoma

Organism: Homo sapiens
Source: Human Phenotype Ontology gene annotations

A malignant neoplasm of the adrenal cortex that may produce hormones such as cortisol, aldosterone, estrogen, or testosterone.

Genes with this phenotype in their diseases (17):
- APC (APC regulator of Wnt signaling pathway): Attenuated familial adenomatous polyposis (ORPHA:220460, very rare); familial adenomatous polyposis 1 (OMIM:175100)
- CDKN1B (cyclin dependent kinase inhibitor 1B): Multiple endocrine neoplasia type 1 (ORPHA:652, occasional)
- CDKN1C (cyclin dependent kinase inhibitor 1C): Beckwith-Wiedemann syndrome (OMIM:130650)
- CDKN2A (cyclin dependent kinase inhibitor 2A): Adrenocortical carcinoma (ORPHA:1501, obligate); Li-Fraumeni syndrome (ORPHA:524, occasional)
- CDKN2B (cyclin dependent kinase inhibitor 2B): Multiple endocrine neoplasia type 1 (ORPHA:652, occasional)
- CHEK2 (checkpoint kinase 2): Li-Fraumeni syndrome (ORPHA:524, occasional)
- CTNNB1 (catenin beta 1): Adrenocortical carcinoma (ORPHA:1501, obligate)
- GeneID:105259599: Beckwith-Wiedemann syndrome (OMIM:130650)
- IGF2 (insulin like growth factor 2): Beckwith-Wiedemann syndrome (OMIM:130650)
- KCNQ1 (potassium voltage-gated channel subfamily Q member 1): Beckwith-Wiedemann syndrome (OMIM:130650)
- KCNQ1OT1 (KCNQ1 opposite strand/antisense transcript 1): Beckwith-Wiedemann syndrome (OMIM:130650)
- MDM2 (MDM2 proto-oncogene): Li-Fraumeni syndrome (ORPHA:524, occasional)
- MEN1 (menin 1): Multiple endocrine neoplasia type 1 (ORPHA:652, occasional)
- PRKAR1A (protein kinase cAMP-dependent type I regulatory subunit alpha): Adrenocortical carcinoma (ORPHA:1501, obligate)
- TERT (telomerase reverse transcriptase): Adrenocortical carcinoma (ORPHA:1501, obligate)
- TP53 (tumor protein p53): Li-Fraumeni syndrome (OMIM:151623); adrenocortical carcinoma, hereditary (OMIM:202300, 1/1); Adrenocortical carcinoma (ORPHA:1501, obligate); 1 more
- ZNRF3 (zinc and ring finger 3): Adrenocortical carcinoma (ORPHA:1501, obligate)

Identifier: HP:0006744
Synonyms: Adrenal carcinoma; Adrenal gland carinoma
Parent terms: is a Neoplasm of the adrenal cortex
